# xenobiotic transport (GO:0042908)

Organism: Rattus norvegicus
Source: miEAA, GO Annotations indirect mature

microRNAs (1):
- rno-miR-1-3p
